Set: r7 part of ventral parvicellular reticular formation
Species: Mus musculus (genes given as human orthologs)
Database: Harmonizome dataset Allen Brain Atlas Adult Mouse Brain Tissue Gene Expression Profiles
Set type: tissue
Association: gene-tissue associations by differential expression of gene across tissues
Measurement: gene expression by in situ hybridization

High expression (475):
TSACC UTP6 CAVIN1 TAPT1 ATP4B CHMP1A NCCRP1 KLHL12 HAL HEBP2 BBS7 RPL35A MYO1A SLURP1 APOA4 COL14A1 NAALADL1 MALL GPHA2 TIGD4 ITPR3 CD151 PFN2 KHK ZNF559-ZNF177
MRPS21 EIF4B EIF5B BTBD6 SLAIN1 SMO CMTM2 KARS1 CMAS DMRTA1 ASTE1 ASIC5 PARP16 ZNF511 KIFC1 MRPL30 METTL14 NOD1 TMEM62 FAM199X ARHGEF11 TRIM33 KASH5 CAST PRELID3B
WDFY4 NIPAL1 AXIN1 CSNK2B RTN3 ENGASE CABYR AHNAK2 PRRG1 UBQLN1 TRMT1L SMCO1 GEM CPLX1 ING1 CDC34 CEACAM19 DOK4 LSM3 DIPK1A RFK SIGMAR1 MRPS22 MS4A6A LIMK2
WDR5B EXOSC1 OR13G1 SMPX G6PC2 FZD8 RGS19 AEN GNG3 TRMT10A LRSAM1 KRT13 PAFAH1B1 SLC27A4 PFDN2 SLC15A5 SIAH3 DCN DCUN1D4 MARF1 MVK SNX8 WDR1 TAS2R60 ALMS1
GMPR TACR2 SNRPN RNF208 SELENOO CABP2 SAMD3 MOB3C SGCB GHSR CPNE1 TMEM242 SYT3 PAIP2B PBRM1 GTF3C5 MTF1 GPR157 MIEN1 UBE2V1 LIMS1 HMGXB3 MT-ND3 URB2 SLC9A8
LIPE ECSIT ISG15 RBMS1 VSIG10L VTA1 BLMH DRC3 COPS5 AANAT PCYOX1L SPATA9 STOX1 GALNT12 ZNF2 HNRNPR LCOR DMAP1 MRPL12 NAA15 UFC1 PPHLN1 ZNHIT1 ANAPC2 GPX2
SCAPER SOWAHD VAC14 SPTY2D1 WDFY3 PRRX2 SLC11A2 CDK2AP1 THOP1 RAB13 MAFG PTCD2 CLTA GHRH DDIT4 NSUN5 WNT10B ADAM9 NTF4 PILRB DDX60 EDN3 TAS2R1 SYNRG ARHGAP35
BCAS3 DIO1 RTN2 OR4K1 KCNC4 EI24 CHPF2 PAK2 KGD4 UTS2B PIK3CG IRGM GNE CDCP2 NCOA7 TNNI3K SPRTN ZNF519 SNURF ZZZ3 HILPDA PPP2R2B LYSMD1 HEMK2 KRT28
CISD2 DDB2 TIRAP LATS1 TNS1 SLC19A2 TM2D1 MSH2 KCNJ14 EHMT2 MOAP1 MSGN1 GSDMD BCL6B BCKDK AKR1C3 MFAP1 DNAJC21 KCNS3 PAM16 CLCN6 ATP5PO ATIC NINJ1 CORO1C
CTSB PIGK WDR76 TMEM234 TGIF2LX BICDL1 SLC4A8 MAPRE1 MRPL20 SLC9A7 ADGRE1 NFE2L2 NDUFB10 ATP6V1A GSTZ1 TAS1R3 TMPRSS5 STMN3 RBCK1 RNF181 BSG TYW2 ZNF654 SMG9 LPIN1
CDKN2D PTGES3 ITGA1 SUCLG1 SVIP GABARAP CXCL16 GLRA4 CNIH1 DNAJC1 GPR183 TMEM184B GBGT1 MOSPD1 CMC2 RALA SIT1 HLA-A OR4C3 NOL3 MYB DNAJC25 RPL14 TTC9C COL13A1
CYP2U1 RARS1 USP5 CUEDC2 EFCAB11 TNNT2 NR2C2AP TRIP4 C8orf74 VDAC3 GPR137 ACBD3 ZNF618 CEP170B GFI1B DOCK8 SLBP PACRG ACTR1A ZMPSTE24 DCAF15 OR13A1 BANK1 PRAM1 TMA16
NAA10 KLHL24 LSS METTL6 ZFP37 ANKS1A FAM169A CCDC85B ACLY SLC44A3 SERINC4 SART3 ATG14 GOLT1B CCDC102A LDLR IDH3G MRPL39 NDUFAF7 MECOM PEX14 BRD8 CYP7A1 REEP4 SAT2
CIDEC WNT2B SNIP1 INTS1 TCP11L1 GSTM4 NEK3 SSR2 CLN8 BABAM2 DNAAF5 RTKN2 PSPN FAM90A1 NDUFV3 OAZ2 TRIM72 RGS6 TAGLN2 FFAR4 VWA2 WWP1 FAM111A DET1 LRRIQ3
NDUFV2 CCS MBNL3 MFSD8 DUS1L CHCHD2 CYP2R1 PEX6 MINAR1 MC4R HSPB1 RRP12 AGPS SLC60A2 NCKIPSD PIGZ TOMM20 TMEM79 PCYT1B ARL6IP6 GTF3A SMAD6 PRELID3A SYNCRIP SLC30A9
NFX1 SGCA HABP4 SLC9D1 TRDN MYBL2 E2F6 SLC5A7 DUSP28 RNF157 SOX21 ANXA2 DLX1 NSDHL HSD17B7 HPD ANGPTL6 SLC25A12 TAT STPG3 CSK CMTM4 ZFP1 PJVK STAMBPL1
CCR6 NSG1 H2AZ1 TSC22D4 LAMTOR4 SMG8 MYL6 PNPO RHOV CHRM2 MYC LSM4 NDUFB4 FANCE COQ5 CETN2 SLC25A5 ALG2 THEM4 TWNK MRPL33 GMFB NDUFV1 HIKESHI EXOG
GSDME SMURF1 UBE2N BID ASPNAT UFSP2 PMP22 MIMS1 SLC2A6 MTRES1 SLC1A7 ATP5MJ BCL7B MRPL19 RAB2B ZNF358 UTF1 PCYOX1 SBNO2 MRE11 TBX15 MCC AGAP1 GUCY1A2 MRGPRD
APLP1 SIRT5 STYXL1 RPAP1 B4GALNT3 SRMS MCRS1 NPEPL1 EIF3A ASPHD2 CLIC6 SRPRB KAT5 OAS1 EDA2R FASTK HSPB2 KIF26B EP400 SYT15 KLC2 EVPL PRXL2B MARCHF2 HOXD9

Low expression (453):
CCNYL1, RNASE13, PDX1, EPOR, DPEP2, SLC23A1, PTK2, EIF4EBP1, TGS1, KCNK15, SCP2D1, IFITM3, TRPV4, MMP14, FBXO4, GPR132, OTUD6A, CLEC4M, CATSPERD, PCK1, SVBP, C1QC, LRWD1, TMEM236, SNAI3,
ZDHHC23, CYYR1, UQCC6, SYT6, EPB41L2, SYNE2, CHRNA9, PDE5A, STXBP4, SNX15, LACC1, ACOX1, POLR2D, ANO1, RASD2, ZC3H10, WDR38, PNPLA1, CCNT1, INTS14, FCSK, PUM1, FOXH1, TWIST2, UGT2A1,
CCL25, OR4D6, BHLHE40, CCL5, FAM20A, LTBP1, KRT15, C9orf152, TSPAN15, MERTK, OXGR1, UGT1A4, KIF4A, UGT2A2, VOPP1, HACL2, UCMA, LEFTY2, S100A8, NAA35, IFT38, PRRG3, TEX38, CNOT3, SH3KBP1,
BCAR3, PTHLH, INPP1, RSBN1, RLN1, USP2, C1QA, KLK10, CDC6, ZNF648, RAD51C, RAB5C, ANG, HEPHL1, CSTF3, WNT2, TAFA2, KIF16B, IL31RA, CPXM2, JPH2, PLA2G3, LOXL2, ZSCAN5B, EDNRA,
CCND2, SLC6A20, KCNF1, RTL6, TTC8, ECRG4, AIRIM, KAT2A, CCN1, TMEM245, TYROBP, MRGPRX4, CES4A, KLF4, TTC13, SMC4, RAD9B, BTBD7, DEUP1, RPL11, EPS8L2, YPEL1, CFI, TUBGCP5, ENOPH1,
KIAA0825, BICDL2, NEMP2, ZNF664, API5, MPV17L2, ANAPC16, KCNK10, UGT2B17, LAMC2, FAM47A, CD37, FGF3, SLC13A5, MPPED2, ZNF280B, GTF2A1, GRK3, ZP1, HNRNPH3, NXPH3, ARMC10, SERGEF, TTYH1, EGFR,
ADAM29, GSTK1, RAB33A, RETREG2, SMARCC2, PRRC1, LOC102288414, C7, CDKL3, NEIL3, PNISR, SDK2, TNRC6B, SAA2-SAA4, WFIKKN2, MYT1L, WLS, ILK, RPP25L, DKK1, EEF1G, PLK5, ZNF717, SPG21, PTPN2,
DSG1, H2BC18, LARGE2, DUSP23, NHLH2, SSPN, SYTL4, PRDM9, SPTBN1, ANGPTL4, APOLD1, ITGA11, TAB2, NFIX, BCL9, PTAR1, C1orf185, TRIL, SAP130, TCEANC, SEMA4C, RSPH14, ADNP2, CYP7B1, NOB1,
POLR2K, DPY19L3, SHANK2, CTDSP2, MAD2L2, PLAGL1, DNTT, TPRKB, CTSF, CYP11A1, TRAM1, FSHR, PIP5K1A, TINAGL1, MACROH2A1, ZNF496, APH1B, RFLNB, CIRSR, LIX1, PDK1, KRI1, SEC61A1, PPP1R3D, LRIT1,
NR2F1, CLK4, GPR3, SEPTIN12, BMP2, SUCLG2, KCNJ9, MYO1B, CRX, SLC22A1, PPP2R2C, CTSG, SRSF6, PPP3CB, CNEP1R1, ALAS2, PPFIBP1, LRATD2, CXCR1, LSM11, SLC28A1, RELL1, CD44, YTHDF3, SIX5,
KYNU, CDK5R1, CALHM5, SCNN1A, NTF3, PISD, PKNOX2, TTC23L, NUP107, ZDHHC14, LURAP1, EFNA2, MED17, MAP3K21, AGBL5, FAM107A, SUPT5H, ASRGL1, C7orf25, FAM234B, VTN, FRMPD2, TMEM68, MYADML2, MMP25,
ABRAXAS1, UQCC4, QRFPR, PRND, LDAF1, DYNLRB2, COCH, OR9A2, EIF2AK2, PSD2, AMMECR1L, CSF2RA, ST6GALNAC3, ARG2, TJP2, SELPLG, CCBE1, TAFA3, CUL1, DOCK4, WNK2, RPE65, CGA, DNM1, CABIN1,
ARHGEF7, SNAI1, HOATZ, CD300A, UBP1, SLC1A2, C1orf54, HIF3A, SLC17A9, NOP2, NUCKS1, SMC3, DNAJC4, SPATA2, MMP12, CPSF7, RMDN2, ZNF43, VGLL2, CASQ2, FGFBP1, ZDHHC7, NCOR1, ACVR2A, SMAD2,
OR5AR1, SAMD7, MRPS17, DGKZ, ESAM, RHOBTB2, LUC7L3, NYX, KIF11, PABPC4L, PTBP1, HMG20A, SMOX, TNRC6C, SYNGAP1, PDLIM5, SLC11A1, PSAP, ABL1, CLDN8, CLP1, PLK2, SUSD6, IGFBP4, CYP2C9,
PTPRA, RFC5, CXCL12, CUL2, MRPL1, SAXO5, RGR, QSOX2, ITGB2, MIS12, NCF2, P3H3, SAMD11, PKDREJ, PSMG3, ZC3H11A, PARP8, OR56A3, CILK1, FYN, LSR, GRB7, TMEM256, EDNRB, GPX8,
GPR146, AKT2, UTP11, FLI1, SLC46A2, SDHC, ZBTB11, ZFP36L1, OR11L1, PCDHGA8, ITGB8, PLTP, TMEM212, SLC6A1, SLMAP, RB1, VPS52, APIP, WHR1, MTARC2, C16orf46, PCED1B, CYP21A2, LAMC1, DIS3L2,
CXCL14, GABRD, BDH2, RGS20, DDAH1, NEURL3, RRAGD, RPGR, ZNF569, SETDB1, CLNK, OVCA2, XCL1, OR2T1, LIMS2, IGFALS, ARFGAP2, SNX33, SNX9, TSPYL1, LRRTM1, PCMTD2, KRT24, CYSRT1, COBLL1,
LRRD1, FBXO25, RDH10, SPHK2, CNOT9, GPR20, RUNX2, IFITM5, OR10W1, COL18A1, UNC79, C1orf52, PTGER3, ZNF12, IRF5, CACFD1, GABBR1, THRAP3, ZC3H4, ECHDC1, PTPN4, MBIP, B4GALT4, EFS, PTPN7,
JADE2, MANSC4, EMP1
